Organism: Caenorhabditis elegans
Source: WormBase anatomy annotations

Genes expressed here (3):
- egl-18 (Putative transcription factor egl-18): WBPaper00004833
- elt-6 (Transcription factor elt-6): WBPaper00004833
- hcp-3 (Histone H3-like centromeric protein hcp-3): uncertain, WBPaper00005281

Structure: ABalpapaapp
embryonic cell
Identifier: WBbt:0006745
Parent terms: is a apoptotic cell; is a embryonic cell
